Dnm3
Mus musculus, miEAA, miRTarBase mature

microRNAs (13):
- mmu-let-7b-5p
- mmu-miR-223-3p
- mmu-miR-297a-5p
- mmu-miR-297b-5p
- mmu-miR-297c-5p
- mmu-miR-448-3p
- mmu-miR-466f-3p
- mmu-miR-467f
- mmu-miR-669f-3p
- mmu-miR-669h-3p
- mmu-miR-669i
- mmu-miR-669j
- mmu-miR-669k-3p
